Set: er overload response
Species: Homo sapiens
Database: Harmonizome dataset GO Biological Process Annotations
Description: The series of molecular signals generated by the accumulation of normal or misfolded proteins in the endoplasmic reticulum and leading to activation of transcription by NF-kappaB. (Gene Ontology, GO_0006983)
Link: http://amigo.geneontology.org/amigo/term/GO:0006983
Set type: biological process
Association: gene-biological process associations from curated gene annotations
Measurement: association by literature curation

Genes (9):
- ATG10 (autophagy related 10)
- CCDC47 (coiled-coil domain containing 47)
- DDIT3 (DNA damage inducible transcript 3)
- EIF2AK3 (eukaryotic translation initiation factor 2 alpha kinase 3)
- GSK3B (glycogen synthase kinase 3 beta)
- HSPA5 (heat shock protein family A (Hsp70) member 5)
- SELENOS (selenoprotein S)
- TP53 (tumor protein p53)
- WFS1 (wolframin ER transmembrane glycoprotein)
